microRNA set: membrane bending (GO:0097753)
Species: Mus musculus
Database: miEAA, GO Annotations indirect mature

microRNAs (3):
- mmu-miR-362-5p
- mmu-miR-301b-3p
- mmu-miR-1969
